Organism: Aspergillus nidulans FGSC A4
Source: Gene Ontology annotations
Aspect: cellular component
Evidence codes: IBA biological aspect of ancestor; IEA electronic annotation

Genes annotated directly (3):
- ANIA_03652: part of, IEA
- ANIA_02437 (Rpp14/Pop5 family protein): part of, IEA
- ANIA_00189 (RNase P/RNase MRP complex subunit): part of, IBA; IEA

Further genes annotated to more specific terms (5):
- ANIA_01486
- ANIA_02252 (uncharacterized protein)
- ANIA_04631
- ANIA_06088 (uncharacterized protein)
- ANIA_10784 (pentatricopeptide repeat protein)

GO term: ribonuclease P complex
A ribonucleoprotein complex that catalyzes cleavage of the leader sequence of precursor tRNAs (pre-tRNAs), generating the mature 5' end of tRNAs.
Identifier: GO:0030677
Synonyms: RNase P complex
Parent terms: is a endoribonuclease complex; is a ribonucleoprotein complex
Child terms with annotated genes: mitochondrial ribonuclease P complex (1); multimeric ribonuclease P complex (6)
